# mmu-miR-3475-3p

Organism: Mus musculus
Source: DIANA-TarBase v9

Targets supported by HITS-CLIP (3):
Bcl9l Lgals1 Arl2
